Organism: Homo sapiens
Source: Harmonizome dataset Rummagene Transcription Factor Associations 2026
Set type: transcription factor
Association: gene-transcription factor associations from automated text-mining of biomedical literature
Measurement: association by text-mining

Genes (11):
BPTF, HSPA12A, ADCY8, ZFYVE9, NTF4, CNTNAP2, MT-CYB, SYNE1, BIRC3, IQGAP2, RPS17

Gene list: PMC12547363-CTS-18-e70350-s001.pdf-64-ZNF423_ZNF423
Study: PMC12547363
